# 7-methylguanosine cap hypermethylation

Organism: Schizosaccharomyces pombe
Source: Gene Ontology annotations
Aspect: biological process
Evidence codes: IBA biological aspect of ancestor; IEA electronic annotation; IMP mutant phenotype

Hypermethylation of the 7-(mono)methylguanosine (m(7)G) cap structure at the 2' position of the guanosine residue to convert a mono-methylated cap to a 2,2,7-trimethylguanosine cap structure. This type of cap modification occurs on small nuclear RNAs (snRNAs) and small nucleolar RNAs (snoRNAs) and is dependent on prior guanine-N7 methylation.

Genes annotated directly (1):
- tgs1 (RNA methyltransferase Tgs1): involved in, IMP PMID:17284461; IEA; IBA

Identifier: GO:0036261
Synonyms: 2,2,7-trimethylguanosine cap formation; conversion of m(7)G to m(3)G; m(7)G cap hypermethylation; TMG cap formation
Parent terms: is a RNA methylation; is a RNA capping
